mmu-miR-142-3p
Mus musculus, RegNetwork

Targets (353):
Pmaip1, Sh3glb1, Aff2, Bod1, Mrtfb, Mark3, Sypl1, Hectd1, Rock2, Rem1, Fmnl2, Ccnt2, Zcchc24, Prss3b, Acbd5, Myt1l, Cxadr, Tab2, Cops7a, Ier3, Nr0b2, Abcd1, Dhrs13, Atg16l1, Hspa4l,
Elk4, Camk1d, Fam114a2, Snx18, Arrdc3, Zkscan1, 4933409K07Rik, Zfp185, C1d, Mob4, Ccdc6, Dnajb2, Gnb2, Wasf1, Naa20, Eif3a, Prr32, Plcd1, Fabp4, Ube2n, Fam114a1, Phyh, Elf2, C9orf72, Armcx2,
Sbf2, Ptpn23, Fmn1, Sox11, Cfl2, Eloa, F3, Fnbp1l, Gm4952, Cyb5r3, Tnks, Grb14, Skp1, Slc12a9, Arhgap12, Aff1, Zbtb37, Frk, Slc1a3, Ppp1r10, Atxn1l, Ddhd2, Baz1a, Hspb8, Vamp3,
Fyco1, Rbm47, Picalm, BC016423, Calca, Edem3, Chmp3, Pik3r6, Asb7, Patz1, Tesk2, Sik2, Bcor, Pcgf3, Sgk1, Prkd1, Rbms2, Hmgb1, Map3k11, Fntb, Arhgef12, Crtap, Slc25a22, Foxo1, Itpkb,
Zmym2, Ptprk, Hoxb6, Rimklb, Marcks, Kif26b, S1pr3, Abracl, Msi2, Foxn1, Zfp644, Zmynd8, Crk, Serinc5, Tmem59, Gadd45a, Kat7, Tmem132e, Nt5dc3, Ppp4r1, Smug1, Usp6nl, Hnrnpd, Fbxo45, Ddx39b,
Ccdc120, Cdk7, Rgl2, Tgfbr1, Nefh, Lrrc59, Stimate, Braf, Plcb3, Trp53inp2, 2010106E10Rik, Gab1, Ptpro, Rbms3, Rab15, Gfi1, Strn3, Ap3m1, Il6st, Rab3a, Rarg, Llgl2, Myh10, Gnaq, Ss18,
Rbm27, Gabpb1, Uimc1, Ccdc88a, Itpr3, Cpd, Hmga2, Rfx6, Pink1, Mmd, Lrrc57, Fcgr2b, Rab12, Naa15, Krt10, Lax1, Sp8, Mbd6, Rab40c, Slc22a16, Adcy9, Arhgap35, Kdm3b, Fcsk, Nsd3,
Rheb, Rgs1, Cpxcr1, Il23a, Rb1, Cog4, Stau1, Ppp1r37, Inpp5a, Bmal1, Naa35, Pgm2, Paip1, Lats1, Osr2, Rlf, Smg1, Rictor, Egr2, Zfp827, Nr4a1, Morf4l2, Rnf130, Cab39, Eml4,
Trak1, Mmgt1, Evi5, Arl15, Wsb1, Acsl4, Kat2b, Dstn, Pfn4, Mlxip, Lifr, Hip1, Etv3, Tsen34, Epn1, Zeb2, Bach1, Zfp458, Foxm1, Rac1, Gas2l3, Spink6, Tvp23b, Drd1, Elapor1,
Nr3c1, Tgfb2, Fbxo3, Sgms1, Wiz, Dapk1, Clta, Ankrd11, Sp4, Kif5b, Wasl, Zfp91, Ash1l, Pcm1, Lcorl, Esco1, Mfap3, Slc49a4, Itgav, Tpm4, Klhl29, Acvr2a, Nfe2l2, Suco, Hecw1,
Cpne6, Bach2, Gnb1, Ank3, Clasp1, Psmd11, Qser1, Anks1, Il6, Copg1, Prlr, Arid5b, Gsdma, Hmg20b, Lima1, Stam, Rab14, Pum1, Qki, Zeb1, Cystm1, Rab2a, Tnfrsf13c, Slc25a16, Lin28b,
Zfp513, Cldn12, Itga8, Atp2a2, Gm9934, Spns1, Atf7ip, Myh9, Utrn, Pip4p1, Map3k9, Zfp217, Clca2, Col24a1, Mageb5, Trpc3, Tiparp, Nkx2-3, Tet3, Ehf, Ppfia1, Pdc, Bclaf1, Rab1, Xpo1,
Gtf2a1, Sik1, Lcor, Traf3, Slc37a3, Abl2, Brwd3, Rras, Apc, Sfi1, Npsr1, Kmt2a, Eif2a, Tex55, Tardbp, Dmtf1, Cask, Rere, Crtc2, Cpeb2, Taok1, Pde4b, Tfg, Cdkn2aip, Ccdc122,
Zcchc14, Dedd, 1700028K03Rik, Uba3, Trpc5, Sox6, Lamp2, Rreb1, Zbtb41, Lrrc1, Crtam, Sh2b1, Cfap20dc, Pafah1b2, Hmgn2, Ipmk, Wnk3, Irak1, Akt1s1, Mgat4a, Hoxd3os1, Twf1, Fndc3a, Stx12, Zfp474,
Arhgef15, Dcun1d4, Sema6d
